Flared, irregular rib ends
Homo sapiens, Human Phenotype Ontology gene annotations

Identifier: HP:0006603
Parent terms: is a Cupped ribs

Genes with this phenotype in their diseases (1):
- MMP13 (matrix metallopeptidase 13): spondyloepimetaphyseal dysplasia, Missouri type (OMIM:602111)
